Organism: Homo sapiens
Source: miEAA, NPInter mature

microRNAs (32):
hsa-miR-520f-3p, hsa-miR-93-3p, hsa-miR-3161, hsa-miR-526b-3p, hsa-miR-20a-3p, hsa-miR-653-5p, hsa-miR-17-3p, hsa-miR-520e-3p, hsa-miR-302e, hsa-miR-548d-3p, hsa-miR-2052, hsa-miR-302b-3p, hsa-miR-520a-3p, hsa-miR-302c-3p, hsa-miR-20b-3p, hsa-miR-302d-3p, hsa-miR-2053, hsa-miR-106a-3p, hsa-miR-520b-3p, hsa-miR-636, hsa-miR-223-3p, hsa-miR-129-2-3p, hsa-miR-302a-3p, hsa-miR-372-3p, hsa-miR-520c-3p,
hsa-miR-106b-3p, hsa-miR-216a-3p, hsa-miR-519d-3p, hsa-miR-373-3p, hsa-miR-497-3p, hsa-miR-520d-3p, hsa-miR-512-3p

microRNA set: RBMS2
